M15.99 Protein modification
Homo sapiens, BloodGen3 blood transcription modules

Module aggregate: A32
Method: co-expression across 16 blood transcriptome conditions

Genes (15):
ANP32A, AP1S1, AP2B1, APP, CCDC71, CTSZ, DLST, LOC723972, PPP3R1, RAB5C, RAD50, TAF15, TAP2, TBC1D10A, U2AF1
